Organism: Rattus norvegicus
Source: Rat Genome Database disease ontology annotations
Evidence codes: ISO sequence orthology

Genes annotated directly (1):
- Serpina1 (serpin family A member 1): ISO from CTD PMID:3259592

Disease: nodular nonsuppurative panniculitis
A form of panniculitis characterized by recurrent episodes of fever accompanied by the eruption of single or multiple erythematous subcutaneous nodules on the lower extremities. They normally resolve, but tend to leave depressions in the skin. The condition is most often seen in women, alone or in association with other disorders.
Identifier: DOID:1525
Synonyms: nodular non-suppurative febrile panniculitis; relapsing febrile nodular nonsuppurative panniculitis; Weber Christian disease
Parent terms: is a panniculitis
